Organism: Mus musculus
Source: Gene Ontology annotations
Aspect: molecular function
Evidence codes: IBA biological aspect of ancestor; IEA electronic annotation; ISO sequence orthology; ISS sequence or structural similarity

Genes annotated directly (2):
- Hirip3 (HIRA interacting protein 3): enables, ISS; IEA; ISO
- Supt16 (SPT16, facilitates chromatin remodeling subunit): contributes to, IBA | enables, ISO

GO term: H2A-H2B histone complex chaperone activity
A histone chaperone that carries a H2A-H2B histone complex.
Identifier: GO:0000511
Synonyms: H2A-H2B histone carrier activity
Parent terms: is a histone chaperone activity
